Set: Coma
Species: Homo sapiens
Database: Harmonizome dataset CTD Gene-Disease Associations
Description: Complete absence of wakefulness and content of conscience, which manifests itself as a lack of response to any kind of external stimuli. (Human Phenotype Ontology, HP_0001259)
Link: http://ctdbase.org/detail.go?type=disease&acc=MESH:D003128
Set type: disease
Association: gene-disease associations by manual literature curation
Measurement: association by literature curation

Genes (2511):
CYP2D6, OXT, GCG, CASP3, CYP3A4, TNF, BAX, FOS, BCL2, SLC22A2, IL6, CAT, ABCB1, JUN, KCNH2, BDNF, CYP1A2, MAPK1, MAPK3, RELA, NOS2, IL1B, IFNG, EGR1, CCL2,
AKT1, TP53, CXCL8, CDKN1A, CYP2C9, NFKB1, VEGFA, PRL, CASP9, HMOX1, FAS, SOD2, CTNNB1, NOS3, CASP8, NPPA, CYP2E1, NFKBIA, POMC, BCL2L1, MAPK8, SOD1, DDIT3, CCND1, GSK3B,
JUNB, ABCC2, SLC2A3, EDN1, CYP2C19, MYC, CYP3A5, IL10, GSTP1, DRD2, PARP1, NR1I2, DUSP1, ALB, ABCG2, PPARG, PTGS2, ABCC3, AVP, IL2, VCAM1, MAPK14, SLC22A7, TGFB1, CASP7,
NUPR1, CYP1A1, CREB1, ABCC1, AGT, CDKN1B, CTSB, NR3C1, IL1A, EGFR, ASNS, IL4, ABCB11, SLC2A1, TH, NPY, GADD45A, SLC22A1, ICAM1, MCL1, TAGLN, CFLAR, NGF, IGF1, POR,
CES2, PPARA, MAOA, GAD1, REN, STAT3, GABRA1, INHBE, CXCL1, LDLR, CDK2, CYP2C8, TAC1, APP, NR0B2, HIF1A, GFAP, ABCC4, MAPK9, MAP2, CLU, NOS1, SREBF1, LEP, NRP1,
RB1, HTR2A, HMGCS1, CYBA, ODC1, CYBB, CALCA, SRC, CAV1, FABP1, FASN, HTR2C, HSPA1A, TNFSF10, GCLC, SLC22A3, CRH, HSPA8, SLC22A6, GPX1, MMP2, EGR2, PPP1R15A, TLR4, HSPA1B,
DEPP1, ACHE, RGS4, CCNA2, XDH, TYMS, S100A4, CNR1, GSR, BNIP3, F3, HSPD1, HERPUD1, ARC, PRKCB, GSTM1, ALDH1A1, ATF3, BTG2, RELN, GABRB3, UGT1A1, CD44, LPL, HSPB1,
TIMP2, RAMP2, MMP3, CCN2, CAMK2A, AIFM1, CTSL, PLAT, COL1A1, GJA1, MMP9, PPP3CA, KLF6, CYP2B6, OPRM1, BAK1, FGF2, MPO, FASLG, SLC22A5, TSPO, GCLM, TFRC, TXNRD1, CEBPB,
SGK1, TIMP1, CCND2, ATP2A2, MYL9, RGS2, MDM2, PENK, SERPINE1, NME1, NFE2L2, ID2, LSS, CDH1, GABRG2, INS, SCD, DUSP6, CXCL10, MMP1, CCL5, BCL2L11, MAP2K2, GAPDH, SULT1A1,
FLT1, SLC16A1, IRS1, CCN1, SIGMAR1, SAT1, BAD, CASP1, PDYN, CX3CL1, NQO1, DHFR, EDNRB, IL1RN, BRCA1, DRD1, EPHX1, SPP1, S100A9, NR4A1, SOCS3, CREBBP, IGFBP3, BIRC5, ADIPOQ,
ANKRD1, COMT, TYMP, XBP1, TGFBR2, PDE4B, HGF, SP1, CDK4, PRKCE, GABRA4, PPM1A, MAOB, PKM, S100A8, TNFRSF11B, GPT, WIPI1, APAF1, MAP2K1, ANXA2, THBS1, ASS1, PRKCZ, NTS,
MSMO1, NGFR, CCNB1, UCP2, CCNE1, GEM, CSNK2A1, BID, FOSL1, MAP1LC3B, APOA1, TGFBR3, TNFRSF10B, MBP, INHBA, E2F3, NUCLEOLIN, CCND3, LDHB, VIM, HMGCS2, FOSB, GNAS, AFP, PKLR,
COL3A1, ECH1, PF4, HIGD1A, CDK5, TGFB2, CEBPA, FN1, ADORA1, ARL6IP5, SPARC, CRYAB, SNCA, TPI1, PPP1R2, IKBKB, VLDLR, PLK1, UNG, TAP1, NREP, PER1, MAFF, GSTT1, GSTM3,
FADS2, CDK1, HSPA5, GLUL, CHRNA4, CASP6, SMAD2, NEFH, CKB, LHB, COL18A1, ADA, KLF4, SLC1A2, P4HA1, CHAC1, BBC3, CDC6, ALDOA, TOB1, ADM, SDC4, FABP4, EFNA1, CD36,
RAC1, FUBP1, UGT1A8, SERPINA3, GUCY1B1, UGCG, GABRB2, AKR1C3, EGF, H2AX, PTEN, GDF15, G6PD, GRIA2, COL1A2, HSP90AA1, APOE, MAP3K1, CYCS, AURKA, GRIN2A, EIF2AK3, NR1I3, STAT1, HSPE1,
ATP5F1D, PRKCD, GNAI2, TUBA1A, RRM2, ANGPTL4, SRXN1, PLCG1, ABCC5, GNAI1, MMP14, HSPA2, PPP1R1B, SLC22A8, NOL3, OAT, NR1D1, CHEK2, XIAP, GRIK5, HOMER1, MT1A, PER2, EIF4EBP1, ADRB2,
MARCKS, PMP22, PDK4, SLC3A2, ACACB, BCAT1, IGFBP5, UCHL1, TJP1, CDKN2C, ABCA1, PFKP, PRNP, HSD17B4, CALM2, GRK5, CDA, MFN2, MMP13, ATP1B1, JUND, PPARD, TRH, FGF21, KIF3A,
IL12A, ERBB2, E2F1, GSTA3, COX5B, AZIN1, TRIM2, LAMC2, SRGN, IGFBP1, CYP1B1, CALR, NDRG2, CHEK1, ATF4, GHR, ATP1A1, MKI67, GRIN1, TNFAIP3, PRKACB, CPT1A, LAMC1, ACTA2, C3,
SCARB1, PRKACA, RAMP1, PDLIM7, SLC29A1, LBP, CYP4A11, HTR1A, KCNJ3, IGF1R, EPO, IVNS1ABP, ADORA2A, PTK2, EPHX2, PON1, G0S2, FOXO1, IL2RA, EIF5, ID3, CTSD, PCNA, ATP1A2, UBC,
ARG2, GADD45B, GAST, BTG3, ACKR3, FGA, NAMPT, CP, COX6A1, DPYD, TXN, SLC6A3, CAMK2D, THRA, IL12B, NAPA, SELENOS, NINJ1, SLC16A3, SRM, F2, CCNB2, STC2, GRIN2B, FMO1,
CD151, P4HA2, TAT, MME, AKT2, MCAM, GABRB1, CASP4, IGFBP4, PDIA3, ABCG1, CDC25A, SLC20A1, FOSL2, PLG, NCAN, MT2A, CTH, ME1, PSAP, ASAH1, GRIN2C, ADD3, DAPK3, SLC22A9,
DPYSL3, FDFT1, CHRNB2, GSTT2, SLC25A4, HTRA1, PXMP4, SLC2A2, SLC22A4, EEF1A1, SERPINH1, GADD45G, TCF7L2, GRIA3, SERPINE2, PLLP, PRKCA, VDAC1, G6PC1, TXN2, AK4, SCNN1A, BAG3, SDS, BIN1,
TFAP2A, ASL, MAP2K5, DCN, JAK1, ATP7A, PLOD2, ECHS1, RTN4, TRIB3, RPS6, PTPRK, LCN2, ATP5F1B, PDGFRB, ATF5, RRAD, MAPT, DNAJA1, BUB1B, CEBPD, FNDC4, SPSB1, TRIB1, CYB5R3,
BIK, UGT1A6, SERPINB2, SLC11A2, FHL2, HPN, OTC, IL6R, SLC25A1, NEDD4, CCL3, PLA2G4A, CXCL2, TF, THNSL2, PDE10A, MLLT3, UGT2B7, HSF1, ACLY, THRSP, DLAT, GCK, CCNL1, CA2,
STMN1, VCL, C1QB, OPRK1, ITGB1, SLC17A6, SPRED1, GPX2, SLC9A1, CYP2A6, RHOA, SLC6A4, MTHFD2, RND3, NES, CAPN1, SPON1, PGRMC1, AQP2, CREM, BHLHE40, ELOVL6, NFKBIZ, TSC22D3, BGN,
TGFA, ANXA5, AKR1C1, PRC1, ALDH2, CSF2, APOB, ABTB2, PHYH, EPOR, BAMBI, NOCT, GABRA2, PIGA, GOT2, NPPB, CCNG1, PDGFRA, BMP7, GATA4, FKBP4, PRDX1, KEAP1, NOX4, B2M,
CITED2, BAIAP2L1, ACOX2, ITPKA, SLC27A1, ZFP36L2, TPD52, PRDX6, UBE2C, TKT, HMMR, TCF4, NCOR1, SLC1A3, LMNA, HPGD, MCM6, ADAM19, GDPD3, MYO1E, TUFT1, TJP3, PPARGC1A, ITGAM, TXNIP,
KRT8, CCR5, SLC40A1, ACADM, PLSCR1, GAD2, BACH1, GOT1, ANXA4, PDIA4, ABCC6, WTAP, STAR, PCSK1N, LYZ, NAB1, UCK2, MAPK7, S100A10, SMAD7, LGALS3BP, IDI1, TSC22D1, BNIP3L, PLCB1,
PCK2, NRG1, GPX3, PSMA1, SNAP25, COQ8A, GABRD, GNB2, PLP1, SERP1, SMOC2, CLTB, HINT1, TK1, CCNE2, SIRT1, GABBR1, MTOR, LMCD1, TFF3, CPS1, CASP12, PGD, UGDH, CSTF3,
NUDT4, SLC12A1, ITGB5, CD55, POLA1, BMP4, PBX3, ABL1, GPNMB, PLPP3, DUSP5, FKBP1B, SYN2, NCOA3, PEBP1, MAL, GSTM2, EZR, PCK1, PSMB9, SMOX, PRDX2, ACTR3, CES1, TRHR,
SLC2A8, FMO4, LOX, TMSB10, S100P, TGFBR1, CLDN1, PTH, FSHB, AKR1C2, PFKFB4, PKP2, PPM1B, PHGDH, GSTO1, GJB1, PTGS1, GAMT, SLC6A8, S100B, CDKN2A, MGMT, LEPR, DBH, TACC3,
ARHGEF7, PIK3R1, LGALS3, HBEGF, TNNI3, S1PR1, GSTA2, SLC7A5, ABHD2, STX3, ATM, BUB3, DCAF8, MAGED1, FABP3, ECE1, PPP1R12A, PAX6, HNRNPA2B1, PNPLA2, HSD11B1, SYT9, IL18, TOP2A, CD14,
HMGCR, ACO2, KRT19, PRIM2, RAPGEF4, FNBP1, RPL6, GPD2, RNASE4, COL6A3, RBL1, LDHA, DDIT4, KCNA1, NSFL1C, TMEM98, PLEKHA2, ABAT, ENO3, MAP3K8, KLHL24, NFIB, CA12, SFXN1, MTHFD1,
DHCR24, ANXA3, TNC, CCNG2, SLCO2B1, CEACAM1, RPS6KB1, SLC7A7, MEF2A, ABCC8, HSPB3, PRKAG2, CYP27A1, KLF9, CDC20, UGT1A3, PYGL, CYP7A1, IGFBP2, PRKAR2B, PCSK6, MKNK2, ACAA1, CRIP1, CRIP2,
CDK7, POU2F1, MASP1, NFIC, DUT, WNT5A, CXCL12, VCAN, EHHADH, RHPN2, WNT4, AQP4, SLC1A5, HDAC1, ENPP2, NTRK2, HNF4A, CDCA7, GM2A, JAK2, KHDRBS3, LIF, HES1, AKR7A3, HMGB2,
ACACA, RGS16, RORA, TGIF1, ESR1, GPC1, RGS8, SLC32A1, MR1, MACROH2A1, CSAD, PIK3R3, SLIT2, DBN1, RFTN1, SLC16A2, BCAR3, IFNA1, HBB, NT5E, IRF7, ACTA1, PROM1, DRD3, ATF2,
GH1, ID1, ACSL1, GLDC, SLC13A3, RPS27L, FOLR1, GLS, RBL2, OCLN, IER3, TNRC6A, RASGRF1, EHD3, EFNA2, ATRX, KLF2, KPNA2, HRH1, ACOT1, ITPR1, SLC23A2, NBN, SHMT1, KPNB1,
ILK, PDPK1, DHCR7, SLC10A1, FBN1, ANXA1, UBTF, GRIK2, UGT2B17, SLCO2A1, ACOX1, CD74, SLC12A2, EIF2S1, MAN2B2, PDK2, CTSS, VWF, DST, AQP9, CBR3, GFRA1, SOX4, HDC, FLRT2,
ABCB6, MYBBP1A, VAMP1, GSTA1, SLC2A4, PHLDA1, CBR1, CDKN1C, GPAM, PSMB2, SLC4A4, TMSB4X, AS3MT, PEX11A, SLC25A25, SIK1, CAMK4, CYB5A, GAL, WEE1, LIPC, OPA1, PTPN13, GRK6, UROD,
RBM14, BCKDHA, KIF5B, F2R, PRLR, FGFR1, PPIF, NIFK, GRM1, HSP90B1, ATN1, FMO2, PFKFB3, GRIA1, ALAS1, NDRG1, TNFRSF1A, NR4A2, DRD4, FADS1, SLC1A1, SYT1, FUCA1, FGD4, TIMM17A,
LRBA, RTKN, SLC9A3, GPM6A, RAB3B, NCF1, MTHFR, PLA2G2A, KLF5, SPHK1, UCP1, ADAMTS1, TRAF2, RBM3, ELF3, USP2, SOD3, ALAD, TPM1, CCDC50, RASA2, HPS1, MT1X, ADRB3, ARL4C,
SLC20A2, NAT2, SULT2A1, FOXO3, CXCR4, PDXK, MT1G, LAMP2, NR2F1, ADRA2A, CYP8B1, TMPO, CD68, ERBB3, DNMT3B, ALDOC, AKR1B1, SQLE, IL1R1, PLAUR, ADCY6, SERPINB1, AHCY, TSHZ1, SARS1,
VAMP2, RND2, REM2, GABRA3, PTK2B, CALB1, COL5A2, KYNU, CD63, PGF, ADORA2B, RARB, AVPI1, NEXN, AACS, SOCS2, EDNRA, DFFA, PRKG1, STC1, PTPRF, APCS, HTR3A, ACTB, CALM1,
NFIL3, SELP, NDEL1, OSBPL10, NHSL1, ATG3, AP1S1, SCN1B, SLC6A12, ANGPTL2, MAG, CYP39A1, PLTP, CAMK2B, HMGA2, RBP1, SLC30A1, KLF10, HADH, CASP2, PMAIP1, CDC42, SLC7A1, ACADL, TNFSF9,
POSTN, BACE1, INSIG2, C1QA, AVPR1A, AADAT, TANK, TPMT, MBD1, SLC12A3, PDK1, PDCD4, PSAT1, PDGFB, MARK1, ERO1B, ZNF207, GSTZ1, TFPI2, SLC6A6, MVP, MAP3K5, HSPA4, CYP51A1, KCNA5,
RASL11B, SLC7A8, KCND2, TFDP2, CYLD, TNFSF11, AXL, NFAT5, PTMA, CD47, SQSTM1, FABP5, ABI2, PTBP2, MANBA, MAS1, SUMF1, MAPRE3, SLC25A37, SERPINI1, COL11A1, KCNJ11, NCAM1, TCN2, HRAS,
NR2F2, CSE1L, MTHFD1L, CD274, TFPI, PPP2R2A, TIMP3, AMPD3, SMAD4, ARRDC3, GLUD1, HSD11B2, SMAD3, CYP7B1, DDC, GRINA, KCNK1, PDCD5, DDX5, APRT, ARRB1, SLC19A2, TCF3, PLCE1, MANF,
UBE2B, TJP2, PTPRO, RSRP1, CYC1, RCAN2, ADCY8, XRCC5, MLYCD, SLC17A8, MXRA7, S100A11, CHN1, RORB, HSPB2, GGCX, ARHGDIA, ACOT2, RASD1, VGF, HNRNPA3, CDC25B, DPYSL4, TGFB3, HPCAL1,
PPP3R1, NFE2L1, IQGAP2, MMP10, TUBB6, RCAN1, TRIM34, NEFL, ENC1, YWHAE, PPIA, MAT1A, CPSF6, ABHD11, KIFAP3, CAMKK2, CDC34, HDAC4, ATP5PO, NDUFV2, SLC16A10, DLC1, RAB29, TGM2, REL,
IDH2, ECT2, ECI1, SLC7A11, AK3, EIF3A, RHOU, LGALS8, ST13, FCGR2A, BTG1, EGR3, CDO1, ETS2, SDC2, EXO1, NCKAP1, EFNA5, REST, SLC25A23, GYPC, SNAP29, SELENOP, PLIN2, ACSS2,
PPIB, TGFB1I1, DSC2, MXI1, RPA2, KDELR3, DNAJC3, ST3GAL5, ALOX5, TTLL11, ANGEL2, ZBTB18, IGF2, TRPV1, SYP, ZEB1, CANX, OPRD1, NAT1, ADRA2B, AGPAT4, RDH10, ACIN1, PPP1R15B, ATP9A,
PCBP1, GSK3A, OGA, MAP4K4, DBF4, CSNK1D, SLC27A2, MCM7, RPSA, CYP19A1, LGALS1, SMPD1, RGS1, IFI30, BASP1, QSOX1, SLC5A3, CLCN3, EIF1, MBNL2, ACSL6, APLP2, SPTBN1, ALOX5AP, BMP2K,
TMEM45A, TK2, DNAJC5, TMED1, INSIG1, ZFAND2A, KIF23, KITLG, SFPQ, INHA, KAT2B, KCNJ2, ENPEP, ATP5MC1, YOD1, PLEKHG1, CFD, MYCN, FGF7, ACAT2, SELL, PPP5C, PABPN1, GABRA6, SEPTIN4,
FMOD, ART3, SLC38A3, RGL1, PATJ, SLC39A7, SYT12, SEM1, STX1A, LAMB1, DCK, CHI3L1, MRAS, FSTL1, RRAS2, PCDH7, KCNJ8, PGK1, VDR, SST, GLRX, AURKB, DNAJB1, HNRNPH1, MSN,
CHORDC1, PALLD, VDAC2, KYAT1, LXN, SELE, NFKB2, NEDD9, ACTG1, IFIT1, ITGB2, HMGB1, SLC17A7, MED13L, KCNAB1, PIK3R2, CRP, CUL4A, MORF4L2, GIPC1, PEF1, GRIN3B, ITPKB, SS18L2, AREG,
U2SURP, ARFIP1, CPT2, ELK1, TUBB3, AQP1, PSMD12, DCXR, HMBS, ISYNA1, ENTPD5, BDH1, TP53INP1, FOXQ1, ZBTB20, STIP1, DES, STK10, AP1S2, LZTFL1, PKP4, CIDEB, PDE1A, KDM4B, TTR,
ADORA3, LOXL2, SPON2, EIF4A1, IRF9, TXNRD2, SLC19A1, ENO1, SYPL1, ABCB4, FGFR2, MB, TPD52L1, ROCK2, ABCB7, EMP1, DCAF6, IHH, GLB1L, RRM2B, CENPF, TDO2, GORASP2, NAALAD2, ATP8B1,
PECAM1, CSRP3, CFTR, UQCRB, SLC25A27, TNFSF13, PLCD1, PRP4K, TIMM23, VASN, MMP7, SELENBP1, RXRG, FYN, BDKRB2, CHKA, RACK1, CALD1, GNAQ, RPS6KA1, CSRP2, ZBTB16, GINS2, HSD17B2, VEGFC,
PDIA6, CD9, CCK, EIF4E, AHR, FGF12, BPTF, ADCY9, PKIA, KLF7, ARHGAP26, GALNT10, MAGED2, BACH2, DRAM1, TENT5C, GRB7, ZMYND8, CTSH, OGT, PTGIS, AK2, PPL, MELK, H1-0,
TUBA4A, MDK, HAMP, ADRA1A, TPM3, GJB2, PDGFA, MAGT1, FBXL3, RPL23A, ACVR1B, DPF1, MTUS1, APOC1, TST, FDXR, ADK, USP15, HTR1D, HDGF, GLRX3, MATN2, MFN1, POLR1B, GFPT1,
E2F5, ARHGAP5, SEC62, BHMT, TBXAS1, SLC16A6, RBBP4, EEF2K, THBD, IL1R2, GATA3, COL2A1, HAND2, CDC42EP3, SLC75A1, PKIB, RPS24, AMMECR1L, COIL, MPZL1, SEC31A, FLNB, AFMID, IFT20, HDGFL3,
SYT13, DPP3, POMGNT1, OGFOD1, PSMB3, PROCR, DCLK1, TUBB, P2RX7, PRKAA2, LUM, ISG20, PAICS, IL7, GRN, NUSAP1, SDF2L1, CLIC4, CLK1, ANLN, MYH10, CPN1, CTSE, ENTPD1, STBD1,
MGAT2, H2BC4, WNK1, ACVR1C, CCN4, NCALD, PYCR1, GNAI3, COX8A, TSPAN7, SELENOM, ARG1, MCM4, ERN1, GUSB, CSF1, FOXA2, HTR7, HHEX, NUCB2, HNF1A, MTR, CAMKK1, FER, CTRL,
GPC6, CTSF, MICAL1, EPM2AIP1, PRKAA1, CYP2J2, NUCKS1, PPP1R14A, RGS10, ARL4D, ANK2, ABCA5, ASGR1, LGR4, IFI6, STXBP1, TPP2, PEA15, PVR, RSAD2, CPE, ADH4, UBE2T, FMO5, RAD51,
BRCA2, NR3C2, DPP4, SLC52A2, FST, MAPKAPK2, TGM1, SERPINF1, TUBB2A, DAG1, SLK, YBX3, NUP153, ABHD5, YY1, HMGN3, GNAO1, INA, DDR2, PTPRE, S1PR3, MET, B4GALNT1, ISLR, HSPA13,
YTHDF2, CRELD1, FLOT2, SCCPDH, IL15RA, AMY2A, CNOT7, PIM1, IL13, PLAU, PTPN11, STAT6, IL23A, CA3, DUSP10, ZMAT3, TEK, IL3, NFIA, APEX1, MGLL, ADRB1, TDG, HNRNPAB, NECTIN3,
COX6C, SLC47A1, SDHB, HTR6, CLTC, ARF4, PAK2, MYO6, PSME4, NUP58, NGEF, PDE4A, APOA2, KNG1, VIP, ITGA2, HIPK2, MFGE8, NHERF1, NAP1L1, PHB1, KIF20A, ID4, PPP2CA, FMO3,
CHUK, SLC38A5, KCMF1, CHRM3, KLHL23, WNK4, FMN2, UMOD, TRIM36, TEX261, CYP4F3, IKBIP, LDB2, CYP26A1, TSGA10, ITGA1, KCTD12, CALB2, ALAS2, B4GALT1, MGST2, MXD1, RFC3, PSEN2, KIF1B,
TRPV2, LBH, AHNAK, MAP1LC3A, PRKCI, RNPEP, SLC1A4, PHIP, FTH1, TLR2, RAB9A, HCP5, ALDH3A2, APOD, HMOX2, OSGIN1, PARK7, DIABLO, BIRC2, SSR3, NAV2, CMPK2, TIMM10B, PYGB, SLC38A4,
RAF1, ESR2, HPRT1, LYN, HK1, CDCA8, SLC28A1, SORD, S100A6, SREBF2, EIF5A, EPAS1, GUCY1A1, LIFR, MOK, LIN7C, ZFPM2, APBA3, ATL1, RALB, MYO1C, GTPBP1, ARHGEF1, PLVAP, SLC22A17,
NARF, S1PR5, STYX, RXRA, KDR, FGB, RPA1, PSMB7, NFYB, COX6A2, BSCL2, UBE2D3, NUDT7, LIMA1, KDM3A, CLIP1, GAS7, DTYMK, ELOVL3, SC5D, DNMT1, PHLDA3, LIG1, PGAM1, CCL4,
BECN1, BIRC3, GSN, CSF3, NR1D2, DGAT1, DBP, MDH1, ADCY5, ERCC1, APOA4, BLOC1S6, PDP1, MAP4, CHKB, EFHD1, DNAJC15, SSR4, NOG, ARHGAP45, FZD4, ANGPTL6, DDX50, FLNC, CRELD2,
EYA2, DAXX, KLKB1, PKN2, OSBPL8, LMO7, GFRA2, NPR1, RBM17, SERTAD4, ATP5PB, SOCS6, PNPLA3, GPR88, SYT11, PELI1, SEPHS2, SLC2A6, STX12, MGST1, ADAM1A, FHL1, EGLN3, ANPEP, UPP1,
TTK, DECR1, IKZF4, TMEM243, CREG1, ADCY7, SLC13A2, GAB1, ATP5PD, SET, NME4, IL17RB, SPARCL1, PPP1CA, EIF4B, BBOX1, CIRBP, ACAT1, HSPA4L, ALCAM, LPIN1, PTGR1, IFRD1, DNAJB9, SIPA1L1,
APBB1IP, DVL2, APLNR, RAB8A, FGF4, SLCO4C1, TTL, AIF1L, RBM15, SLC6A18, SRR, BICD2, SMARCA1, LYPLAL1, ZCCHC24, RPL36, SART1, ZDHHC14, FEN1, MAFB, GSTM4, FANCG, HNRNPA1, HDAC3, CAVIN3,
IREB2, CTTN, PLAAT3, DDR1, CCPG1, PPBP, IMPA2, ABCC9, RBBP8, ARF1, RANBP1, CCS, POU5F1, SDC1, FDPS, AKAP12, SLC2A5, SERPINB9, HDAC5, PCTP, MAPK13, CRK, OPRL1, SYK, SOAT1,
RPS2, PLCL1, RHEBL1, POLR2F, PRPF38B, SSB, ULK2, FNDC5, DCUN1D4, STRIP2, TLCD4, BLCAP, ITGA5, SLC31A1, APOC3, ZWINT, BRAF, CLDN4, SLC37A1, VPS52, GATAD2B, CYS1, CDH2, CHRM1, HSP90AB1,
PECR, SLC46A1, E2F8, PPP2CB, PROS1, DSP, ABHD4, AGO2, TSC1, CAMK2N1, SPRR1A, RAB14, CLDN7, HSPB6, ITPR3, BHLHE41, PLCD4, TNFRSF12A, DMD, AMPD2, PRDX3, RBP4, RHOB, AOX1, PTTG1,
ISG15, C3AR1, DCX, NTN4, P2RX5, PCBP4, AP3M1, PURB, SH3YL1, SLC25A24, EBI3, RNF34, TCEAL8, SPHK2, BIRC6, SFXN3, NIP7, UNC13B, RAB12, SLC25A11, RAB15, CUL5, EFNB3, GCNT2, CACNA2D1,
SYNE1, MAP3K7, TPM2, SCN5A, ERBB4, SLC38A2, CTSK, HTR1B, DBI, SNAI1, LTA, TFF1, DCT, NFKBIE, NPY1R, ANK3, PABPC1, IFNGR2, HAO2, PBK, RGN, SESN1, MAP1A, SLC4A3, ABCB9,
AP2B1, HNRNPC, MAP3K13, STAMBPL1, AMIGO1, ARHGAP24, POU3F1, SYTL2, CDK14, HEXIM1, USF2, NUAK1, FNBP4, DNAJC4, FKBP5, ATP6V0A1, DDX39B, CELSR1, NELFE, SH3BGRL3, TNRC6B, PHLDB2, RRM1, PROC, OPTN,
NID1, HNMT, SERINC3, DDB2, CAV2, MMP8, PGM1, HRK, DNAJA2, COL4A2, LIPG, DAP, BCL10, IDE, HEY1, PTGDS, DGAT2, PSEN1, EPCAM, EIF2A, SLC25A19, GCNT1, SULT1D1P, ABLIM3, SPART,
KIFC3, EPRS1, SCAF11, MPZL2, CLPX, SNN, INPP5D, FBLIM1, SLC35B1, GTPBP4, PJA2, PPP2R5A, RAB11B, ANXA11, GRB14, PSMB10, RBPMS, RELB, FBXO32, KCNIP3, LMNB1, TAOK2, IRF1, TACR1, BOK,
TRMT44, RGS3, KCNN2, PSMA5, GPAT3, COL12A1, KCNK15, SGCE, EIF4G1, ATP1B3, NME2, RAD23B, SLC35A4, PLN, THADA, GEMIN8, TRAF7, CAND2, TMIE, SLC37A3, PDSS1, ANAPC5, FLRT3, WDR46, KLHL7,
CMTM6, SNX16, PNKD, CACNB3, HPCAL4, MBNL3, TAOK1, ARL5A, FAABTP, AMPH, DEPTOR, RERG, CDS2, SIVA1, TMEM43, SEMA4D, CD2AP, RAN, CD83, RAD50, BCHE, CHRM4, PXN, SLCO1B3, COX5A,
LOXL1, PPP1R10, VTN, GBE1, GLA, SORL1, PTN, XRCC1, NFKBIB, NTF3, PTGER4, TOP1, KCNA3, KLK6, UQCR11, LIMK1, ATOX1, SNTG2, LGALS4, NOVA1, PFDN5, DNASE1, BBS4, PLEKHA5, OPLAH,
WIPF1, SOCS5, TRIOBP, PCSK5, GPC4, SEC14L2, MFHAS1, AXIN2, ANG, ENPP1, GAS1, TIFA, GTF2IRD1, SPDL1, NCAPG2, C1S, CAPN2, AR, CDK6, ACAA2, SLC35B4, ATF6, PHKA1, HAL, CBS,
USP18, TXNL1, BCL2L2, MAFK, PNRC1, SSTR2, BCAR1, CYB5B, RAB31, SPRY2, CCL20, PPT1, PBLD, PPAN, IGSF1, HNRNPF, SALL1, SLC14A2, RNF19B, ATP5ME, CLK4, TRIM22, GPRC5C, ST8SIA2, FARS2,
SURF4, BORA, DEDD, MFSD2A, MARS1, MSH3, TSPAN4, TMOD1, ATP7B, IL11, NR4A3, GAS6, YWHAB, OLFML3, AK1, PAFAH1B1, KIF15, TNFAIP8, KIF20B, ASPH, IER5, IFITM1, SORT1, E2F2, DKK1,
IL33R, HAVCR1, TGFBI, FGF1, UGT1A7, CKS2, NPHS2, ATP1B2, COL4A1, TMEM163, FOXN3, EOMES, ZFHX4, RGS5, TMTC2, KIFC1, GLO1, PLCG2, IGFBP7, PTPRZ1, CSPG4, PIP4K2A, SLC7A2, TYK2, REV1,
EPN2, DNAJB5, CREB5, PBX2, TUSC3, PDE4DIP, TNFAIP2, RNF43, MITF, FOXA3, NEAT1, COX7A2, RPS14, RPS19, ARL5B, IRF2, RPL21, PANK1, HCRTR2, CD40, TMEM200A, STMN4, ILDR2, PHKB, PSTPIP2,
TMEM184B, LAMTOR3, NPVF, TESK2, SESN2, MAP1B, LAMB3, YWHAG, TNFRSF21, GRB10, TCF19, CAPG, PLK4, NQO2, NCOA2, IL6ST, FGFR3, CDC37, CCAR1, GNA14, UBFD1, CTNND2, DLG4, TRA2B, PLXNB2,
SRI, RAB11A, RASA3, GTF2H5, SYNPO, BCL6B, ETF1, WDR26, TCF7, CCDC80, CRIM1, CELF1, EIF2B4, DTX4, GPM6B, SEPHS1, PARVA, IL13RA1, SHCBP1, ASF1B, ACSL5, BUB1, MMP12, NCF2, MAP2K6,
MSH2, LTF, GSTA4, FKBP1A, NKAIN1, RGS9, FAT1, CDCA2, CKAP2, TMED9, ST6GAL1, EEF1G, LRPAP1, TRIM28, AOC1, SMTN, TIE1, NPTX2, ANKRD11, ELK3, FBLN1, UQCRFS1, CREBRF, GTF2I, DUSP3,
PTPN12, WBP2, MRPL40, CALML4, DTNBP1, VPS26A, SLC3A1, TMPRSS4, CAMSAP1, OMA1, MTHFSD, TIMM8A, ARHGEF19, DDN, THUMPD1, SPATA2L, PRELID3B, SEMA4F, GAP43, SLC5A5, ARNT, IGF2R, SFRP2, TBXA2R, NOX1,
PAWR, MT1E, WARS1, TFDP1, SNAI2, SHH, FBXO5, HADHB, ACTG2, ALDH7A1, SRSF1, TNFRSF19, ELOVL5, RET, IFI44L, NDUFS8, ASIC2, ZC3HAV1, PSMD11, AMIGO2, TUBA8, CSF2RA, CPM, PIK3C2A, EFEMP2,
CLEC2D, LGR5, HMGN1, CSNK1E, GNAT1, KCNB1, PDLIM3, SCG5, ENAH, PTER, LTBP4, DAD1, SH3BP5, ABHD14B, HEY2, PC, PAM, HPX, PSMA4, PSRC1, CYP27B1, MX1, RPS6KA3, FABP2, PIK3CA,
SERPING1, MYH7, GRIN3A, HAND1, FADD, PIN4, STX5, DCTD, THNSL1, KIF9, FAM120B, NUDT18, ADCK2, DNM3, VPS4A, PTCH1, LPAR1, PSMB4, CYP26B1, DDX6, NCAPG, ABCD3, TSC2, EFNB2, MTTP,
MPST, ANGPT1, LNPEP, TUBA1C, ARPP19, MIR34A, CHN2, NUP88, CD81, LPP, PRDM2, GOSR2, ABCF2, NME7, DCBLD2, PCYOX1, PTPRN, SF3B1, FAM13A, EBP, ADAM17, ALDH1B1, ACADVL, GPER1, CDKN3,
CXCL5, SERPINA1, NOL12, PPIC, LIMCH1, PREP, CTBP2, PXMP2, MAP3K12, CDC14B, VEGFB, PRPS1, CAP2, HEXA, PRKAB2, CPNE8, TENT5A, NRN1, ACOT4, TRIM63, RAI14, SCD5, MAP2K4, SLC39A14, PLK3,
MECP2, STX8, CSDC2, PLRG1, H3C8, PEX11B, TESK1, LOXL4, CDK18, GPR137C, SLC26A5
